Set: M14
Species: Homo sapiens
Database: Harmonizome dataset GDSC Cell Line Gene Expression Profiles
Description: The human melanoma cell line M14 has been established from surgically removed melanoma metastases. (BRENDA Tissue and Enzyme Source Ontology, BTO_0002805)
Set type: cell line
Association: gene-cell line associations by differential expression of gene across cell lines
Measurement: gene expression by microarray

High expression (216):
VPS26C, RNMT, LINS1, LONRF3, KCTD5, ETS1, PAX3, IDH3A, PRPF38B, POLR3G, KLHL21, ETF1, H4C8, PCF11, NCBP2, MCOLN3, SLC67A1-AS, GPD2, DSTYK, WNT1, BCL2A1, LOC157562, TMEM39A, H2BC7, YRDC,
ATP6V1B2, MAFF, LARP4, SSBP1, DNAJB6, DAAM2, PCDHGC3, H2BC9, AFG2B, GTPBP4, STIP1, TAF12, SHISAL1, AMD1, NOAZFP, ITPR1, NRP2, IMP3, H2BC10, CPN1, PANK3, CASP1, H2BC12L, ACOT7, PLA2G6,
MAPK1, GNG12, SLC35A5, NR4A3, IFRD1, MAP1LC3B, TXNL4B, MRPL44, SNRNP40, EIF5A, CRK, SPAG7, NHEJ1, GTF2H1, POLR2F, SLC4A2, TFB2M, MREG, TBC1D4, CDK5R1, RCAN1, NUBP1, RFPL3S, FNTB, H2BC6,
RNF113A, IL1RAP, ZNF34, SLC30A1, CYP51A1, NOX4, EIF5A2, RCHY1, HMG20A, RRN3, MAP3K1, FYCO1, AK2, MAD1L1, FEM1B, XPO4, SERPINB8, CNBP, NOP16, LHFPL2, MCC, IDH3B, RAB32, PRRX1, CLPX,
KIAA0753, PSMD6, ZKSCAN5, RASSF1, PSMB7, CDKL3, TLR4, POLR1F, UCHL5, HADHB, KRT8P12, SLC6A15, TTC1, PEF1, TYR, ANKS1A, IL16, MYEF2, SCARB1, MBNL2, ATP6V1E1, CHORDC1, EPM2A, HMG20B, AFF4,
RPAIN, DET1, SNCA, OSTM1, MCTP1, SLC16A6, TMEM38B, MRPL39, NUP205, CTNNA1, SLC23A2, SNX10, SLC41A3, AKT3, IL12RB2, CHST11, RPA2, CCDC59, HBS1L, ARHGAP24, MECP2, STX7, SNRPB2, ADGRG3, H2AC6,
NPAS2, COPZ1, ZNF207, ADIPOR2, TCFL5, COQ10B, TRAPPC3, HSPBAP1, SPRR2B, CNN3, CASP3, CCNJ, CRCP, GPR137B, STAM, SOS2, LPIN1, HCCS, ATG3, EGR3, IL24, IL1RAPL1, PANX1, EN2, KANK1,
AMMECR1, CA5BP1, RARG, RPF1, KLF9, AOC3, RXRG, ATXN7, RABEP1, FBXO28, OLIG2, M6PR, NLGN1, AOC2, HERC4, PPP1R2, LRRC59, GRSF1, XRCC4, RAB27A, PLP1, HMOX2, AIMP1, GLRX3, ACSL3,
GK, CDH19, CECR7, TIMM17A, MMP8, MINAR1, SLC25A32, PIGA, PPP1R15A, INSIG1, SUPV3L1, TARDBP, HOXD12, CHL1, CHCHD3, MRPL35

Low expression (669):
CAPN1, SKIC2, NIT1, BCKDK, SMARCC2, TMEM160, PNKP, TBL3, ALOX12, NOC4L, SHARPIN, PSMD13, HARS2, AARS1, RNASEH2A, METTL1, DHTKD1, FOXM1, IL1A, HOOK2, SURF1, BAD, MRPL12, KIF2C, APEH,
UGT2B15, XRCC1, BIRC5, POLD1, NDUFA7, ASPM, ACF, PHKB, LRRC14, TMEM161A, TELO2, ABCD4, FIBP, TRAPPC9, POLE, CDK10, MXD4, TOP2A, TBC1D10B, DUSP8, TAF10, PTX3, GPAA1, ARF5, MKI67,
CD93, ZNHIT2, LMTK2, FANCG, KIFC1, GINS2, STUB1, NAA40, TMED1, TJP3, MBL1P, PCLAF, TMCO6, POLD2, SLC25A1, PXMP2, PTOV1, ABCC10, NDUFA3, PEX11B, ACD, CNPY2, NUSAP1, IPO4, MUS81,
ZBTB22, EXOC3, CANT1, TM9SF1, CHRNB2, CYLC1, VPS52, NEK2, CHST12, SULT1A2, MED16, NCAPG, WNT6, TIMELESS, CAPN10, INPP5E, MYL6, PAOX, CCL19, PUF60, IRF5, WEE1, FBXO46, PLA2G2D, SLCO2A1,
PRKACA, ABHD11, PIDD1, GMIP, CES2, MAST4, EBAG9, FPGS, CCNA2, APBB2, AKR7A2, PHACTR2, RELN, SLC35A3, KIAA0232, L2HGDH, PLK4, LMNB1, PRIM1, PLS1, CENPS, NSD2, POU2F1, BARD1, DAPK2,
B4GALT7, CAMK2G, SH3GLB2, NECAB3, COPG2IT1, PPOX, SLC15A2, RRM2, RUVBL2, PRC1, UNC93B1, ZGPAT, STRADA, XPA, CDC20, LIN37, SAXO6, CYTH2, HCFC1R1, FBP1, DNAH9, DLGAP5, DDHD2, PRR11, FZR1,
SNX17, OGFOD2, EXOC7, CDCA8, THBD, PREB, PACS2, SLC13A2, CCS, TRAIP, SH2B1, KIF4A, GPX4, RAD51, ING2, TTK, CHD5, RMND5B, FOXA2, ARAP1, SDF2L1, RTEL1, SIDT2, HNRNPUL1, FOLH1,
MELK, WIPI2, EHMT2, MAP3K4, ZWINT, PSMC5, ATP2B2, ALDH5A1, PRKCSH, KYAT1, CKB, KIF20A, TRIP13, ZNF204P, YPEL1, SPRR1A, TRAF3IP3, ADGRL3, CC2D1A, SFI1, SLC12A5, RRM1, BRD9, FOXO4, SLC2A4RG,
SPTAN1, TCIRG1, INTS5, SMURF2, CREB3, PRPF31, TNXB, FAM89B, EMID1, IMPG2, NCKIPSD, DALRD3, BRCA2, NDC80, NPY6RP, CENPE, RECQL5, ADD1, BMP15, CRH, RHOT2, CAMK1D, PHYHIP, KIF22, BBS7,
POLM, RIC8A, KTN1, KDM2A, SERPINB9, SF3A2, E2F8, BCAM, ACSBG1, PIGO, MCM10, CHAF1A, CALCA, CLSTN1, CCNB2, TRA2A, VEZT, G6PC3, YIPF2, UCKL1, ZFHX2, FGD6, TUBG1, ZMYM3, FECH,
ALDH6A1, SETD3, NTHL1, GALT, SPANXC, RAB3A, GALK1, CR1, MYO19, EFNA3, RAD51AP1, POLE2, TTI1, INSL6, IGL, PRR3, PRSS16, MAP4K2, DSCAM, ABCA12, YIPF3, GGCX, GFER, EGLN3, BUB1B,
GRTP1, GPS1, NPR1, LIG1, REEP4, MTMR1, IGFBP5, TSC2, TRMT2A, DCN, TNFRSF8, CA2, RASSF7, CTDSP1, E4F1, NEIL3, ZNF324, CYP24A1, MEF2B, SLC2A8, SIN3B, DTL, APOC1, CNN1, PLK1,
MUC5AC, SLC12A6, CPSF1, ZNF710, AURKB, ZFP69B, IGHM, GCG, GPSM2, RAB26, CLCF1, PODXL, TBX5, PDGFRA, INTS1, CHRNE, NTS, CDKN3, CA11, KIF11, IL36G, NT5C, ENTPD2, NEIL1, TTC9,
TRIM15, CCL21, PNPLA2, TMED9, LGALS9, PTCRA, ATP1A3, TSPAN32, PSG1, TSPOAP1, KDM4B, VNN1, KLHDC2, SRCAP, PROC, ALMS1, GMPR2, PIN1, CHI3L1, MPL, ELF2, TYMS, FGFR3, EIF2AK1, ST6GALNAC4,
MARCHF6, CKAP2, RPS6KB2, CIRBP, NUDT18, SPC25, LBR, IPO9, DSCC1, NUDT1, H3C11, ABHD17A, CALR, MECOM, SLC4A10, PDE6B, SHCBP1, MMACHC, PLA2G4B, XRCC2, NFKBIA, RORC, MCM6, LDHC, FDXR,
GP2, ZDHHC4, PPP2R3B, NEDD8, CDH1, ADCY7, ACADVL, RPS27, MSH5, FKBP2, PSD4, FOXP1, KLF12, CENPM, FGL1, CYTH1, WDR6, DUOX1, IL17A, FANCI, RPS20, MAN1B1, TULP2, PPP4R4, NDST2,
APBA3, TESK1, EEF1B2, CEP55, PITX2, PKIA, NCSTN, ASF1B, RUSC1, CCDC85B, CDCA3, MED12, SHH, KLHDC3, INTS11, CDH15, RANBP17, ACTR10, TMEM134, CTTNBP2NL, WDTC1, NRAP, DNM1, NPHS1, SAFB2,
ERAL1, GIMAP6, GDF10, STX17, HNRNPA1, GFOD2, UBXN4, ARHGAP11A, MICALL2, KCNQ2, HSD17B6, CYB561D2, CDK9, S1PR5, TOR1AIP2, SLC25A10, COG4, TEX14, CCNB1, TROAP, VPS28, CDT1, ID3, TYK2, UBE2C,
ZNF292, PGGHG, CLK2, PBXIP1, DSE, SLC15A1, PBK, HTT, TMUB2, OXCT2, OSBP2, MAP2K6, CST5, DENND3, TREH, PKMYT1, YY1, HMGB3, AREL1, RACGAP1, RAI2, SLCO1B1, NSD1, COQ2, CRABP1,
F5, MAN1A1, HEMK1, GTF2H4, MCM4, SERPINA4, RFC5, ASPN, MXD3, CYRIA, ALX4, LRPAP1, SIM1, PSG4, NEUROG2, PSME3, MARK4, RNASEH2B, DLEU2, TNFAIP2, TENT5C, VPS37A, VAMP8, CNR1, PRKCG,
BUB1, TK1, IFT38, SHB, SIPA1L3, E2F1, SPATA7, C1QA, PTDSS2, TOX, BPHL, ZC3H7B, PFKL, CEP250, PLA2G2A, BDKRB1, PAF1, EMX1, NUBP2, VEGFC, CHAF1B, FN3KRP, HDAC3, RABIF, RPL41,
CORT, NDRG3, KRT4, SESN1, SIRT5, ESPL1, TUBA1C, C8A, ACOXL, LPCAT4, ASXL1, KCNA10, YY1AP1, TRH, RIPPLY3, R3HCC1, NDUFB1, NRGN, IDH3G, MPST, SLC25A23, MON2, SMC4, MTHFD1, MS4A3,
PPIL2, NPHS2, HHLA2, MRTFB, XKR8, SH2D3A, IL23A, DOC2A, RPL39, KCNIP1, SIPA1L1, RIMS3, MC3R, HAO1, SMPX, DCXR, COL2A1, MRPS18C, PLAC1, TMPRSS3, GFUS, MAST3, KLHDC4, GNAS, TRHDE,
ORMDL2, TUBA1B, RPL8, ITFG2, ZBTB7B, SLCO5A1, MUC8, SRSF9, ARL17A, EXO1, CEP162, CD68, TRPV4, COX7C, WIZ, MEA1, BCL2L1, DEDD, FGF22, ANAPC2, F8A1, RPL30, CORO2A, YLPM1, DOP1A,
TGM2, PGAP6, HAGH, GPATCH4, POLQ, SNX27, DHRS1, GTF2F1, MCM5, GZMA, ADH7, RNASET2, CLN6, KCNA1, ULK1, SUN1, CRISPLD2, DEPDC1, UQCRB, ADAM21, EDF1, IPCEF1, OR2S2, HMGN3, ERBB2,
LRBA, NDUFA13, DENND2A, SAP130, KIF14, GRK1, HMGB2, DVL3, PCNX1, AARSD1, MYL6B, SOCS1, GPX7, CADM4, SIRT3, MAN2B1, UBE3B, GCDH, CDK5RAP3, OBSCN, GSTM5, MAPK12, ASL, MPP3, KRT75,
GJB4, MAGEA10, NEK9, NOD2, CACNG5, ZNF45, CENPN, SPSB3, PSME1, ADAM8, NMUR1, PRKCI, GINS1, HPS6, TTC31, SPAG8, SCN2A, IFNA8, MTA1
